Factor: ESR1 (estrogen receptor 1) (part 8 of 19)
Species: Homo sapiens
Database: GTRD 20.06
Method: at least one ChIP-seq meta-cluster of the factor in the promoter, -1000 to +100 bp from the transcription start site

Bound genes, continued:
TMEM191C ELMOD1 ENSG00000279512 KHDRBS3 ALOX12 DLGAP1-AS5 RN7SL35P RNU6-1324P ENSG00000253262 ENSG00000255497 RN7SL492P SYNJ1 RPS28P8 AC005993.1 ZBED5 GCNT1P3 ABCA10 PSD4 ENSG00000267395 SART1 BHLHE41 OR5M12P DUSP28 ENSG00000259753 AC007292.2
ADHFE1 ENSG00000259632 ENSG00000256917 ENSG00000270558 TNNI1 ENAHP1 VN1R92P AC074257.1 BMERB1 AC053503.5 AC096559.1 PRKAG2-AS2 U62317.1 COL6A4P1 YPEL5P4 ITGAM BCAS3 MYDGF BTBD1 ENSG00000258016 PYY2 LOC124900242 ENSG00000258989 AL353801.1 RN7SL860P
RPL7AP80 TRDN-AS1 ITGA9 ARID5A AP005131.4 FCGR2A MRPS30-DT ENSG00000223825 ENSG00000245694 AL360182.2 CDNF TRBVB PTPN2 ENSG00000267209 AL157955.1 ENSG00000244422 TRAV22 AC096920.1 CDH24 PSD2-AS1 NUP54 LYSET ENSG00000231706 SORCS3 KCTD3
ADCY2 ATP2B3 MIR8070 GPRASP2 HADHA ENSG00000259421 MRPS17 DPYS ACP2 AC008543.3 DYM NIPBL RNA5SP250 AL162274.1 SNORA73B COPS2 ENSG00000258793 ENSG00000271251 RPL21P106 LOC101928965 DDX18P1 MYOT MIR3181 NF1P5 OR10Z1
LINC00971 ENSG00000215846 ZDHHC1 AC016597.2 RN7SL602P FABP5P3 GPR68 ENSG00000278332 NPHP4 IFT140 ADGRE3 RNU6-563P ENSG00000248278 RNU6-66P RPS10P30 RPL10P17 ENSG00000233639 AC091185.1 ENSG00000228234 ENSG00000279654 P2RY10BP AC105265.4 FBXO40 SNORA84 ENSG00000282502
ENSG00000262408 LOC124900423 POLR2LP1 AC012668.2 ARL11 ENSG00000108442 AL031775.1 LOC100420864 ENSG00000229989 LINC00945 AC136475.2 CD55 EYA3 FEZF2 RPL6P28 AC022201.2 ENSG00000272692 AC245014.1 ENSG00000255864 LINC00691 MTND3P1 COX19 ENSG00000279519 TRIM4 ENSG00000262470
TRBV12-5 DBN1 RAET1E C10orf62 NCAPH STX6 CCZ1B RNF113B AC027541.1 PRIM2 DACT2 RNU6-539P RN7SL241P ENSG00000243810 ENSG00000223986 RANBP3L ENSG00000280958 RPS28P2 DPEP1 LOC124900284 LINC00427 AC092755.1 UBAP1L LPCAT2 ARL14EPP1
ENSG00000258082 ENSG00000115239 AL139246.4 TRAV8-2 RN7SKP141 ENSG00000232208 MIR4666A ENSG00000283108 GREM1 ENSG00000257125 MIR7854 FERP1 RPL18AP9 ENSG00000254272 RPS21-DT LINC00052 AP3M2 LOC124907878 VPS37B CARMIL2 AL109838.1 ENSG00000253454 ENSG00000225027 PRKD3 RARRES2P6
MIR548C AL358335.2 AC008507.2 ENSG00000258446 ENSG00000258284 LOC100419642 FLOT1 VPS25 AC106820.3 MIR4803 ENSG00000259529 AC087257.1 ENSG00000260687 LINC00310 SCAF8 SLC26A5 ENSG00000257252 MIR513C HPF1 AC006076.1 HELLS SOWAHD RNA5SP302 ENSG00000242366 RPS3AP28
ENSG00000215572 LOC100420514 RSPH6A RNF17 ENSG00000262879 AL137802.1 THOC2 ENSG00000245385 WDTC1 EMC9 CPD AC108747.1 TMEM246-AS1 AC137579.2 ENSG00000221891 ENSG00000254952 LINC00863 CCDC124 LOC124901220 RPS6P3 ENSG00000268461 FBXL9P TUBAP14 JHY TRIM5
LINC03034 CCER1 ENSG00000282968 MIR6889 RAB11AP1 PARP8 TMEM161B-DT RCC2-AS1 MASCRNA ENSG00000235606 POLR3F CR559946.2 ENSG00000264663 LOC124900379 ENSG00000205622 LINC01010 MOGAT3 AL451069.2 ANKZF1 ENSG00000253582 ENSG00000280113 ENSG00000265794 RNA5SP152 LOC101927513 RPL7AP4
ENSG00000271086 ENSG00000230821 SFTA3 AP002340.1 ENSG00000204872 RNU6-850P PPTC7 STK32A KRTAP19-2 HSD17B11 LOC102724178 SLC16A1 GALNT11 PHLPP2 MIR7856 HLA-DQB1-AS1 RPL21P135 AL160413.1 ENSG00000255300 RPL7A MTND1P37 METTL15 ENSG00000271157 TBX3-AS1 RPL21P54
HIC1 ATF5 ENSG00000261915 ENSG00000248928 ENSG00000271727 ENSG00000217331 DYNLT2B AC106820.4 RNU6-500P GAS8-AS1 RN7SL531P LINC02609 LINC01587 FOXI2 LRRC25 ACADSB ENSG00000232494 DUSP2 MIR3681 RNA5SP211 AL359715.2 IGLV4-69 LINC01811 AC104066.3 ENSG00000213569
CBY3 AL358393.1 GXYLT2 ENSG00000248050 ENSG00000212395 LINC00501 MAP3K10 AC091173.1 LINC02659 LHFPL7 ENSG00000280150 PDE8B ENSG00000258487 AC012676.1 AL356289.1 ENSG00000224235 UGT2B11 RNU1-18P ENSG00000260082 RAB11FIP4 GPR176-DT ENSG00000276233 PURG ENSG00000225385 TIFAB-AS1
PCBD1 RNVU1-27 AC124254.2 RNA5SP388 RNU6-1148P ENSG00000250461 RPL4P3 CD80 RNU7-137P AL359636.1 ENSG00000235357 AMDHD2 DHX9 IRAK1 TMED10 ENSG00000197670 RPL21P48 AC026336.3 AP001063.1 AL162400.2 PPP1R10P1 ENSG00000259003 AL121929.1 GMEB1 AC084024.1
RPS10P23 KRT82 MIR4753 ZZZ3 ENSG00000235290 FOXK1 CALM1 LZTFL1 AC093072.1 RPL6P16 KRT8P14 STAT2 LOC124904795 ENSG00000260932 ENSG00000248491 RPL6P2 RIPPLY3 METTL5P2 LOC101929494 CD200R1L TRAV8-3 AC007749.1 HTRA1 DCXR-DT DDIAS
METTL9 FBXL2 ENSG00000258357 SCARF1 LOC105379327 ADAT3 AC004870.2 AC005034.2 ENSG00000224430 HS6ST3 GPRC5D-AS1 THY1 CPOX IP6K2 YARS2 U2AF1L4 PPP1R26-AS1 AC025257.1 ENSG00000227352 TRABD-AS1 AP001189.3 SLC17A3 TMEM119 LOC105375844 RN7SL689P
AL357078.2 LINC02075 TSC22D1 PSMA4 ENSG00000218672 ENSG00000240454 LOC100128655 MYOM2 OSTCP3 LOC101927495 RNU6-669P CCDC125 HMHB1 KRTAP5-10 AL512288.1 AARS1P1 MIR6737 AC068790.4 DPP3P2 ENSG00000158747 RPL34P18 ENSG00000254518 RNU6-951P UPF1 ENSG00000249347
TMEM138 LOC101927131 AL355990.2 CD320 HNRNPLL KRT8P37 KLHL8 CPAMD8P1 BNIP3P46 H3C13 KLRB1 ENSG00000262384 ENSG00000279796 ENSG00000253570 RN7SL865P AL033539.1 COCH-AS1 GALNT18-AS1 ZNF430 HDAC4-AS1 RNF128 LINC00520 ENSG00000263219 AC092447.4 AK4
AC021594.1 CD109-AS1 DRD1 MOK AC003101.2 ORAI3 SLC30A2 F13B AC055822.1 ENSG00000239696 TMA16 MYLK4 LINC00845 PDE7A IRF2BP2 EOLA2-DT AC074138.1 MST1 IGHD7-27 SNX2P2 IGHV3-52 POLR3GL ENSG00000225011 ENSG00000267101 MNMIP1
AC104667.1 RRAGAP1 ENSG00000230731 FAM124B SERPINE2 RAI1 AC106799.1 ENSG00000270259 SPATA31D2P LOC105378289 ENSG00000275001 CACFD1 ENSG00000237458 ENSG00000236816 AC006064.5 ENSG00000257384 RNA5SP443 KRT8P19 LINC01591 AC068057.1 LMLN ENSG00000267194 KRT8P43 ENSG00000231565 ENSG00000257569
EIF4ENIF1 RPL11P2 ENSG00000267314 GPR173 ISG15 AC092336.1 AC007993.2 ARPC5 AL132655.1 RNU6-492P ENSG00000253834 ACTL8 SLC46A1 AC009309.1 ENHO MTND3P17 RNU4-38P LOC105371401 NDUFA7 ENSG00000249679 RNU6-178P CDCA5 AC027237.4 RNA5SP247 RNU4-57P
ENSG00000254182 LINC01066 ENSG00000181222 EHD4-AS1 RPL36P20 ENSG00000231510 LINC01281 AC079385.3 EIF4A2 ACOT6 RPL19P8 ENSG00000251366 ZNF160 ENSG00000229948 AKAP13 ENSG00000278986 CIPC PGPEP1L XRCC5 MRPL35 ENSG00000230353 RAB11B KDELR3 OR4X1 PSMD2P1
GALNT18 ENSG00000236535 GIPC3 ENSG00000257599 KIF22 OR52V1P PPP6R3 ENSG00000283421 APOL6 UNC5B-AS1 ENSG00000249799 BRD9P1 JAM3 SELENOTP2 AP002892.2 LOC124900315 RPL22L1 TAS2R46 ENSG00000280388 IKBKGP1 AL603756.1 C12orf75 SPEF1 OR7E106P ENSG00000228551
ENSG00000227201 NUDT19P4 LINC00578 FAM3A ENSG00000250080 SPINK2 MTMR11 NFX1 ENSG00000276673 CELSR1 ENSG00000272601 LINC01115 LINC02518 AC022166.2 HLTF-AS1 AC062004.1 IQCN ENSG00000260148 SMLR1 ZBTB18 AC108673.3 AL353699.1 ZFAND4 RPL13AP6 PNMA8B
ENSG00000261208 ENSG00000250071 AC027796.1 OR1Q1 QPCTL CBX5 ENSG00000225914 LARP7 CLPTM1 SNX15 RPL21P81 ENSG00000259555 ENSG00000227313 SLC2A14 TEP1 TCF24 ANXA8 SKOR2 RPL3P1 ALG1L10P LINC01679 MIRLET7F1 PIP4K2A GATD1 ENSG00000261303
ENSG00000229388 AL034376.2 ENSG00000186184 ENSG00000234332 BLOC1S6 ENSG00000228445 ENSG00000248340 ENSG00000251105 AL162390.1 EZH1 RNA5SP346 SYNM LINC01982 KL ENSG00000255188 ASCC2 LINC00426 ENSG00000231265 AC037459.3 ENSG00000261349 MIR4323 AC007223.1 IFNNP MIR4708 LYG2
AC021739.5 ENSG00000205794 RFT1 ENSG00000250877 AC078960.1 KRT7-AS STK33 AL158147.1 OR5BS1 ENSG00000259300 ERICH1 RPL26P27 IFI30 ENSG00000279982 MIPEPP3 RPP40 ENSG00000224441 KCNA10 ENSG00000262133 AC079866.2 RPSAP44 ZNF675 RN7SL719P LINC03133 ENSG00000217027
ENSG00000259341 CRYBB1 MTND5P31 LINC02741 VDAC1P13 AC003009.1 ST13P9 MIR5002 GATA5 ENSG00000279446 RNU6-111P AC004801.3 AC138207.1 AL353708.3 SUCLG1 PRDX5P1 AL353651.2 RPS17P10 RNU6-239P REL ENSG00000277311 CEACAM19 JUN ENSG00000231654 DLL1
PINCR ENSG00000257155 MICOS13 ENSG00000239924 RGS2 RN7SL369P LOC117779438 ENSG00000228770 LINC02755 SLC8B1 ENSG00000236750 ENSG00000234477 SMAD3-AS1 ZNF449 ENSG00000213778 MIR323A ZDHHC14 ENSG00000254607 BNIP3P42 ENSG00000204584 UQCR11 KDM7A-DT PEX26 ENSG00000225652 AC007179.1
MIR135A2 LINC02831 SMCHD1 COL4A4 PPP2R2D AC025284.1 KRTAP3-1 RNU6-32P RNU6-390P PLP2 ENSG00000257720 LOC388248 ENSG00000268034 CD36 ENSG00000232882 ENSG00000228037 CLIC5 ATXN1 SPAM1 SOX9 AC007326.2 ENSG00000254554 LOC105375166 ZNF420 MIR3972
ENSG00000230965 KRT18P18 PCDHGB6 MAPK10-AS1 ENSG00000251135 GLI3 LINC02930 FGB RN7SL229P ECT2L RPL23P7 ENSG00000279515 CIMIP2A RN7SL736P RRAGB RNU6-236P LOC124900221 NDUFV2-AS1 LOC121725015 ENSG00000280160 AL157709.1 TRIM54 ENSG00000271075 RNU6-1086P PEX10
ENSG00000267129 ENSG00000244513 KMT5C LOC643381 RPS2P57 STRN3 PSG7 ENSG00000265038 ENSG00000254124 ENSG00000250900 ENSG00000250508 CLTB ENSG00000216324 GALNTL6 MIR4736 CDH26 NUDT14 MIR4446 MIR3140 MIR6126 LINC00460 OCRL ERVV-2 LINC02472 ZNF555
RAB3IP-DT C8G NF1P6 MIR4253 LOC100288484 TENT4B WASH6P IDH2 MAP6D1 ENSG00000270927 ARG2 MARK3P1 AC011912.1 GLP1R ENSG00000229086 SNORD114-14 ENSG00000248766 TRBV4-2 RPS15AP26 LOC100419960 SFRP4 CLEC12A TIGD7 CFAP206 ENSG00000249283
ENSG00000254687 KCNMA1-AS1 HMGN2 ZSCAN20 HHATL ENSG00000218350 XPA ENSG00000270702 ENSG00000259557 LOC102546299 IFIH1 CABLES1 OR4K5 ENSG00000228004 ZNF574 SORT1 MREGP1 SHCBP1L MIR4285 ADAMTS16-DT DEPDC7 AL583856.2 RNU6-487P CENPV ZNF444
CLEC4E RPL12P6 ENSG00000234388 OR3B1P ENSG00000238151 ENSG00000226028 ENSG00000226521 UQCRHP4 RPL23AP18 AC063926.1 TFAM NFE2L3 ENSG00000249973 TMEM183AP6 ENSG00000233456 DNASE1L1 RNU6-1082P SNX2 AC103703.1 EIF1 IGHV1-3 RNU6-952P ZNF483 KLF16 AP000944.1
SNHG26 AL358334.3 ASNS OR7E2P ENSG00000282890 DNAJB1 TXNDC17 TWIST1 AC110603.1 RPL12P40 CYTOR SPRYD7P1 PPIAP86 ALG12 IGHVIII-82 ENSG00000227832 TCEAL8P1 HMX3 ENSG00000267452 AL672277.1 ENSG00000237200 RAPGEF4 SDE2 RNU6-147P ENSG00000279129
PMEPA1 ENSG00000265028 RNA5SP151 ENSG00000256717 SI HROB LBH RARG SLC25A29 ENSG00000239207 NKX6-1 AP000424.2 ENSG00000235663 ENSG00000179031 LOC124902439 DSEL ENSG00000269172 AC103808.1 MIR6089 NDUFS5 SLC7A11-AS1 RAP2C LEAP2 LINC00473 ENSG00000224543
AF127577.1 ZNF562 SMG1P7 EIF2AK1 ENSG00000215567 BLACE RNU6-379P PPP3R1 RNU4-43P ARHGAP8 RNA5SP265 ENTPD3-AS1 ENSG00000249650 LOC124907725 OR2W6P SPON1 C1orf146 AC106870.1 AC091044.1 KCTD16 MIR6815 ENSG00000270727 GLT6D1 ENSG00000256943 ENSG00000279016
ENSG00000235211 ENSG00000267599 ENSG00000271578 NBPF14 RPH3AL-AS1 ENSG00000267742 PIDD1 POMK ALOX15B CTTNBP2 EFCAB14 AC039056.1 LINC00922 ZNF280C DUSP14 ANGPT4 NPIPB4 STAP2 ALG14 AC090589.2 RNA5SP238 SPRED3 NAF1 ENSG00000239944 AL138900.2
ENSG00000253319 MIR3116-2 AL078645.1 ACTR5 ENSG00000252425 FOXK2 NPY6R ENSG00000232690 ENSG00000255444 ENSG00000270316 ACSM2A AC023158.1 AC044839.3 DHH LINC01634 KCNK7 CA12 DUSP26 NF1P8 AC007405.2 ENSG00000272139 MIR6775 HACD4 AC011352.1 MIR4432HG
ENSG00000257225 CSNK2A3 TTC39A EEF1A1P47 TRAV21 TAT-AS1 AC005332.4 AL049840.4 AL031768.1 OR10H4 C9orf50 RPL36AP48 HUWE1 ENSG00000254616 DPEP2NB LSM11 LINC01410 KRT79 CPA5 PTOV1-AS1 DMAC2L TRPV3 FPR1 SNORD121A ITGB4
VHL BRCC3 ENSG00000260308 ENSG00000271266 IGKV5-2 ATP6V1B1-AS1 METTL5 PPP1R26 AC011939.3 XRCC6P5 LOC124904802 AC133065.1 RPL29P34 FAM238A TTLL5 ENOX1 ENSG00000230682 LOC100420680 NDUFB11 LINC02014 RNU6-1084P LOC105371006 NSUN3 ASS1P13 EOGT
TRIM16 RNU6-795P S100A10 IRX3 AC022306.2 SHANK2-AS1 ENSG00000254811 ENSG00000257319 AC016526.4 ENSG00000256311 ELSPBP1 LINC02817 SPACA7 NENFP1 ENSG00000219163 U3 ZFP28-DT ENSG00000214428 CCDC24 MIR4999 ENSG00000217268 SNAPC2 LINC01603 AC008957.3 FHL2
RN7SL399P DRD4 ENSG00000277524 ENSG00000244346 ENSG00000227077 LOC105372061 ENSG00000257507 CEACAM4 RN7SL510P CSF2 DIO1 PPP1R16B IFNWP18 ATP2B1 ENSG00000233197 RPL37P7 AC009097.4 ENSG00000254287 ENSG00000281359 NLRP1 ENSG00000272250 AC064834.1 ENSG00000217878 MTCO1P23 ENSG00000282989
PYGO2 ENSG00000280138 GMNC AC048382.6 ENSG00000215586 SLIRP-OT1 METTL16 AC002310.2 LINC02304 AC134682.1 SNORD55 AC135457.1 AL138760.1 AC016717.2 ENSG00000268186 ENSG00000270766 ENSG00000229539 CEP78 CFAP58 ENSG00000242527 METTL4 PTPN9 LINC02899 NHERF1 PLCXD3
IGHMBP2 ADCK1 HMGN4 MIR6853 ENSG00000266445 ZIM3 CLEC18B DHCR24 ENSG00000225779 MAGEB18 AP000345.2 ENSG00000250304 MIR626 CYCS ENSG00000248209 AC120498.6 ENSG00000280158 MFF LINC02530 ENSG00000242255 CCDC33 TRIM32 MTND4P33 GOLGA6L2 ENSG00000250049
ART3 DPYSL5 ENSG00000271855 SHLD3 ODF2L ENSG00000268903 BLTP3B AC022098.2 CADM3 TRPV6 RNA5SP515 AL132819.1 RPS12P28 AC012181.2 KLHL28 RNU6-581P PDK2 TRIM64FP EXOSC6 NSMCE3 CCM2L RRN3P1 WNK3 ENSG00000280214 ENSG00000268243
MIR4511 ENSG00000250159 BCRP3 ENSG00000259215 TRBV14 ENSG00000279074 MIR5698 NOP9 MIR518E MIR3127 LINC02245 Z82244.1 INO80B RGMB UQCR10 ENSG00000233528 MIR200CHG A2ML1 PUSL1 ZNF28 SLC35A5 ENSG00000248685 ENSG00000271340 AL035696.1 ENSG00000227845
ENSG00000249365 ENSG00000256134 ENSG00000248840 KPNA2 SNX1 MSRA AC018878.1 ENSG00000258256 SMUG1-AS1 KCNRG POGLUT1 CDK17 RPL23AP90 SLITRK5 LINC01935 TBC1D3P7 RNU6-781P AC011473.3 AC013553.3 ENSG00000267315 GCGR AC114401.1 FAM162A SLC5A2 ZNF767P
ENSG00000224927 RNU1-54P DTYMK ENSG00000213016 OR7E97P CDH15 MTHFD2 CPZ AL352977.1 LOC100421158 AC091151.1 AC096642.1 SMIM10L2B RN7SL864P ENSG00000249101 DERA ENSG00000224928 AL160290.1 LOC100419859 TRAC SLC22A17 ENSG00000224490 ENSG00000236777 C2CD3 AL355497.2
AL121790.2 FGF12-AS3 OASL MARK2P12 JPH1 ENSG00000273297 OLFML2B IGSF21 FNDC1-IT1 RPL7AP50 ENSG00000237947 AP003718.1 KANSL1 ENSG00000216347 ENSG00000231840 ENSG00000227515 EML3 MIR1208 EXOSC9 LINC01861 AC123768.2 LOC100533628 EZHIP PIK3C2G SIM1
AL139286.2 LMBR1 CCAR1 RNU7-160P ENSG00000237631 LINC01627 TMEM221 RPL10P9 AC008940.1 RN7SKP1 ENSG00000253421 AC009126.1 AC098657.2 ENSG00000228703 GNAT2 ENSG00000256790 ENSG00000247872 RNU6-624P LOC400026 CFAP410 AL353801.3 RNA5SP192 SMPD4P1 ENSG00000254929 CSAD
ENSG00000204670 ENSG00000231653 ENSG00000229246 RBISP6 CALML5 RNU6-968P OR52E1 MIR103B2 MT-TT FBXO47 MIR1827 C9orf163 PHKA1 RNU6-937P A2M AC126768.2 LINC01757 ENSG00000258376 MIR550B2 TNFRSF1B LINC00272 OSBPL9P5 PALS2 SAGE1 SLC25A15
AC015722.1 RNY3P11 GSK3B-DT LOC100421074 MAPRE3-AS1 SH2D5 AC126178.1 RN7SL541P EIF1AD RPA3 HSPE1P19 LINC03227 ENSG00000279500 ENSG00000261071 BRIX1P1 ENSG00000270313 ZNF343 RN7SL745P SNORD116-3 GNE ENSG00000218574 FBXL5 SRP19 RNU7-155P KLHL21
ENSG00000219274 PPP3CA ENSG00000279758 TPM2 AC078883.2 ENSG00000224458 ENSG00000248015 ENSG00000232742 ENSG00000273586 LOC124901619 LOC119746555 LOC101927551 SNORD115-29 AC145285.2 PCGF1 HOXA6 AP004609.3 AC098934.4 PARP10 RPL10AP6 ENSG00000235323 ENSG00000257169 PDZK1P1 CRPPA-AS1 BIN1
LINC02872 RNA5SP193 Z98884.2 STX5 FBXO16 IGHD3-22 ENSG00000218483 UNC5D AL049747.1 ENSG00000277568 AC068205.1 ENSG00000227330 PCDHAC2 RN7SL507P AC100807.2 ENSG00000229559 ANGPT2 FAM181A LINC01364 AL023584.1 ENSG00000229505 AC097639.1 RPS17P16 NCF4 OTOGL
SFTPC ZNF568 LOC102724446 SPZ1 CXCR6 MAP1S ABCA6 AC009065.6 BMP8A LOC100132669 ENSG00000279642 ANKS3 DNM3-IT1 ENSG00000258718 ADRA2C ENSG00000275078 HMGB1P11 COX7BP4 LOC124902694 RNA5SP182 MIR429 OR7E25P Z69666.1 AC087235.2 PEX11G
LYSMD1 RPL19P9 NPHP3-ACAD11 CISD3 ZNF205 INS F8 ENSG00000260641 RBM43 ENSG00000176654 ENSG00000228323 ENSG00000279808 CSDE1 DCBLD1 IGKV3-20 KIF7 GCNT1 ENSG00000232647 PRELID3A AL807752.2 APOE STAG1-DT ENSG00000225770 LOC100419293 ENSG00000278665
HIVEP2 RN7SKP132 LOC105370024 RN7SL847P RN7SL416P RN7SL307P ENSG00000277290 LOC100420020 PTPN3 ENSG00000259322 RNU6-610P KRT8P25 ENSG00000278513 C4orf36 MIR4536-1 LINC01354 RNU6-1048P ENSG00000277981 SPATA7 RNU4-91P STK40 ENSG00000251455 NCSTNP1 HMGN3-AS1 RMP24P1
ENSG00000255268 FRMD7 RHOXF1P2 C5orf58 ENSG00000215838 RNU6ATAC14P CUL2 AOC2 CSRP1-AS1 AP005436.1 RN7SL582P NTAN1 ENSG00000214788 LINC01495 IFNGR1 CSK AC105020.6 ENSG00000264164 ITGBL1 CCL19 KRT18P6 ENSG00000231648 AVPR1B-DT ENSG00000236015 ENSG00000250182
MTND6P9 KDELR1 LOC100422587 TRIM50 COQ2 PPIL2 RNU2-11P AC092332.1 ENSG00000280073 LOC105377205 RNU6-254P PCNX4-DT MRPS21P5 RNU6-750P RNU7-103P TMPO-AS1 ENSG00000230146 C1orf54 SIDT1 ENSG00000279986 MIRLET7A1HG AL138999.1 ADAM19 LOC100996361 LOC100419616
ENSG00000225297 ENSG00000271943 ENSG00000253771 ENSG00000259053 SRPX LINC01859 AC113137.1 AC005387.2 ENSG00000251464 PANK3P1 LINC01191 LOC105371090 FAM20C DEGS2 AC016831.5 VAMP4 MEGF9 ENSG00000273155 KRTAP19-5 RPS27AP9 RIC3-DT CORO6 ACTN4P1 ENSG00000248577 LINC02733
LINC01134 ENSG00000272387 ENSG00000231625 MIR544A ENSG00000245261 ENSG00000254067 PLAC9P1 SLC7A5-AS1 ENSG00000198211 LINC02731 SLC2A5 AC012322.1 PPP1R37 LRCH2 ENSG00000228933 ARHGEF2-AS1 HNRNPM OR8K4P SYP-AS1 FOXP1 AJ011931.1 AC012467.2 ENSG00000266527 PAPSS2 PTK6
MIR329-2 YWHAQ LINC01143 TUSC3 GMCL2 KLHL14 RPPH1 AL158151.4 FLT3 TMEM54 ENSG00000219262 MARCHF4 AL356361.2 ARRDC2 LBX1-AS1 LRRC3-DT IRX6 ENSG00000244743 ENSG00000234983 RAB39B MIR6784 CHMP2A ENSG00000264914 TMEM30A-DT BNIP3P24
SDHAF3 ENSG00000234311 ENSG00000277809 TAFA5 ENSG00000242206 Z97989.1 PGP S100A14 TDRD10 BBOX1 AC009154.2 ENSG00000126861 GCHFR EI24 MIR105-1 AC079610.1 HMGB1P50 RPS26P9 OXCT1 AP002336.1 ENSG00000236261 RN7SL633P AC006238.1 REG1B ENSG00000213234
AC008957.2 ENSG00000280304 AC084809.1 LINC01690 SCN8A RPL39P16 ENSG00000250536 MYO5A GAPDHP51 TFAP2C ARC MIR26B COL4A2-AS2 GSTM4 RAD51AP2 IGLV3-15 KIF4A LOC124900419 SNHG17 KRTAP10-5 LOC100129434 LINC01498 KLF2-DT NHLRC3 RPS17P5
LOC105375168 ENSG00000213882 FAM161B MTCP1 SNORD116-23 ENSG00000259434 VAT1 ERGIC1 AC022400.2 AC069280.1 IGHV3-76 AC008742.1 ENSG00000237249 GPR6 TRAV41 AC091917.2 TCN2 BOLA2P3 ENSG00000251032 PTGIR RXFP1 ENSG00000272269 LURAP1L SLC6A12 AC008937.3
SPTLC1P3 CSMD2-AS1 AC018742.1 ENSG00000274547 SCP2 AL110505.1 EXOSC3 ENSG00000273701 ENSG00000225510 PRKCE ENSG00000263729 AC005519.1 AL390778.2 SNHG19 AC131009.2 PTPN5 GOLGA5 SNHG10 ENSG00000249307 AC024361.3 DRC11 ENSG00000264589 SULT1D1P2 CD247 ICE2
AC017116.1 AL358215.1 ENSG00000272442 KRTAP16-1 UNC5C ENSG00000237629 QRSL1 ENSG00000218048 AC108865.1 C11orf21 RNVU1-23 AC004875.1 LY6K ENSG00000249562 MIR2115 ARHGEF38 FOXP2 STX3 ROBO3 AC105271.1 GSPT2 CFAP100-DT VMA12 CMBL UTP23
ENSG00000249345 COL10A1 AC079766.1 KIAA2013 LINC02641 SUPT6H ENSG00000213409 AL121929.2 ZNF573 LOC124900202 ADH4 ENSG00000238189 GLIPR1L1 AC008840.1 RNU6-1094P PDE1C ENSG00000255074 ENSG00000250622 AC044802.2 FAM20A GPR139 C8B MIR8083 ENSG00000198658 AC008269.1
MARCHF8 AP001021.2 NOP35P1 AC004232.1 AK8 CEMIP ENSG00000258253 CACNG2 ENSG00000229017 MIR5586 MAP3K1 EPHB1 LOC105376429 ENSG00000279069 ENSG00000224899 ENSG00000262619 HMGN5 CUX2 AC025171.5 ENSG00000278813 ENSG00000221753 ENSG00000282852 RNA5SP321 TMEM245 MIR152
ENSG00000244331 RPL3P9 CPS1 MS4A3 ENSG00000254819 IGHD6-19 ENSG00000270761 CAV2-DT SORD IQCF3 ENSG00000258739 RPL19P17 AC096536.2 ENSG00000224162 ENSG00000228393 LOC124900313 RNA5SP237 AC067969.2 WDR5 AC016251.1 C11orf42 LOC124905040 ENSG00000270868 PKHD1-AS1 SPHK1
U62317.2 IGHV1-46 ATP6V0D2 ENSG00000269095 MNX1 SEMA3C HLA-J RPL18AP1 LOC105379100 ENSG00000234518 LSM2 PARD3B ENSG00000240459 DNAJC27 B3GNT6 FREM1 UXS1 PROX2 ENSG00000237127 GTF2E2 SEMA3G SNORA63C RPS15AP32 ENSG00000261514 ENSG00000282940
RPL5P34 ZNF674 PRELID3BP11 ENSG00000262067 CLEC4F TSPAN15 VN1R11P AC022336.2 RPS3AP8 TAF10 ENSG00000269779 TCEAL1 C4orf54 LINC00867 AC010307.3 FAHD1 ETNPPL ZBTB46 DLGAP1-AS6 RN7SKP27 CRLS1 IRAG1 TLE6 RN7SL600P PRB4
C15orf40 DNAJC24 CTSC CHKB ENSG00000256221 ADGRL4 PCDHB10 AC087289.1 FAM234A PGAP4 ENSG00000277324 AC126755.3 ENSG00000213120 ENSG00000242440 ENSG00000248375 ASS1P11 AP003392.4 MMP1 AGFG2 ZZEF1 AL590378.1 GREP1 EDA MIR1193 INVS
IGHV3-21 RNU6-625P LINC01700 MTND4LP10 ENSG00000267150 FRG1BP HMGB1P44 RPL26P8 ACTR3BP2 ASIC5 LOC112268173 FAAP24 RPL14P4 ENSG00000283263 AL133330.1 MIR885 THEM6 ENSG00000259235 ENSG00000218713 LINC00636 ENSG00000248711 FRAS1 ENSG00000235532 SSR2 TM7SF2
AC087071.2 AC119677.1 ENSG00000255088 WNT2B WDR76 SRD5A2 ENSG00000259821 SCEL AL356421.2 GPS2 ZNF565 ENSG00000261719 AP001360.1 KIFC1 AC105384.1 H4C5 UBE2H SP140L AC010333.1 ZNF322 AC009148.1 ENSG00000248092 ZNF165 GFUS CCDC179
H3P17 NOVA1 LINC00853 SPICE1 KLHL13 SMIM36 CHRNE AC016556.1 AC024909.1 SRRM4-AS1 ENSG00000242588 MAMSTR PDZRN4 ENSG00000279429 PRPF19P1 RPL37P18 ENSG00000280850 RRH NARF TNFSF9 MAK16 FOXA3 GRM7-AS2 ZNF625 LINC03043
ENSG00000261635 RNU6-1260P RPL32P26 ENSG00000250290 LOC105371062 SLC12A1 PGF ENSG00000274836 CEP20 IRS1 ENSG00000260490 DNAJB6P5 ENSG00000243494 ENSG00000223509 ENSG00000233313 ENSG00000274468 WRAP73 RPL36AP32 AL807740.1 RNF216 AC241644.1 AF111169.3 TMEM184C ENSG00000248334 ZNF763
ALDH1L1 ENSG00000273796 SMCO3 ENSG00000279091 LOC102723364 PSMB9 ZC3H12A CAMSAP3 ENSG00000187952 AC107398.3 SLC27A1 RPS8 PRDM11 RNU7-23P CHKA RPL21P130 AP000842.1 SMIM17 AC100768.1 OSTCP2 CELA1 NRG1-IT1 RPS15P5 ENSG00000251605 FAM86GP
RFX2 ENSG00000262660 PPIAP32 SMOC1 LOC646665 ANKRD20A5P PLA2G12A DNAJB6P4 MAP9 AC021087.4 SLC2A9 ARHGAP30 STMN3 MT1A AC093074.1 RNA5SP220 AL450263.1 ENSG00000219027 TTC17 LINC02762 CTAGE16P MAN1A2 KRT18P61 RN7SL162P ENSG00000261620
AC012358.3 AC011815.2 ENSG00000267552 LOC101927798 MIR4487 ENSG00000249289 RPL36AP29 ZNF790 ENSG00000231017 ENSG00000250705 LINC02241 ENSG00000229172 ENSG00000224963 SELENOP SNORD114-22 STIM1-AS1 ENSG00000278181 AC011503.2 JAM2 TDRD5 MIR1227 NAV2-AS5 RPL31P10 HAVCR2 H1-7
LOC101927018 ENSG00000232950 NBPF20 ENSG00000283310 ENSG00000259239 LINC02869 ZNF662 STRC OR11M1P ENSG00000238178 ENSG00000237525 LMNTD1 DPP3 ENSG00000257065 ZNF225-AS1 CLUHP6 AL138762.1 AP001972.1 LILRB5 CYP27A1 ZNF468 ENSG00000237099 CLEC2B ENSG00000158169 MIR431
LHB ITLN2 LOC102724929 SPINK14 GAL3ST3 SECTM1 MXD3 CREB3L3 ENSG00000248539 RN7SKP113 RIMS4 LOC124900305 LINC01523 CPT1C RNY1P6 RPSAP73 SMARCE1P7 RNU6-913P HOXC4 ENSG00000202216 FUCA2 ENSG00000280173 ENSG00000280104 LINC02139 DIAPH2-AS1
HCFC2 ENSG00000229508 ENSG00000267178 PSMD4 NSRP1 ENSG00000279886 THBS2 VIPR1 AC112503.2 FXYD5 KRT13 ENSG00000262730 CCDC171 SLCO1C1 RN7SKP96 LINC00161 RNU1-93P ZHX1 ENSG00000260909 ENSG00000254992 ATP10A ADPGK BCL2L1-AS1 AC009088.1 LINC01664
ENSG00000226200 ENSG00000223745 RBBP4P3 USP16 CENPM CELF3 AFAP1L1 ENSG00000244932 AC100788.1 AL590714.1 ENSG00000228169 SSBP3 AURKB RNA5SP206 NRROS MDM4 ENSG00000254112 AP001062.3 ENSG00000236160 ZNF646 ENSG00000228144 AC078909.2 SEC63P1 MIR643 RNA5SP142
LCEP4 ENSG00000262898 RPS19P2 AP2M1 NIFKP9 RNU6-1134P AC073878.2 NKD2 RMDN3 CX3CR1 RELN MVB12A AL603962.1 AL161772.1 ENSG00000225870 SCUBE1-AS1 RNU4-66P ENSG00000279838 PSD3-AS1 ENSG00000225264 RBBP8 SPIDR AC013472.3 KIAA2013P1 ENSG00000280276
ENSG00000243939 NYAP2 SRSF12 MISFA AP005432.2 GABRG2 COPB2 ENSG00000230565 ENSG00000213747 ZMAT1 AP003025.1 LOC105376412 LOC112268136 PEX5L BMI1 GYG2 C16orf95-DT ASPHD1 KCNH1 AC008805.2 ENSG00000270711 DAO ENSG00000255113 LOC107985643 CD72
MPL SLC4A2 ENSG00000267059 MAD2L2 LINC00445 SPATA17 RNA5S8 OR4B1 SAMD4B TRIM23 AL157832.2 CA2 PIGC TBC1D10B VSIG2 RPS6P10 LOC107985532 ENSG00000279774 ENSG00000237553 MIR4642 LRFN1 MEP1A RPL29P21 OVOL3 SLC6A9
AL132712.1 CD69 MIR5705 GLTC1 BFSP2-AS1 AL355001.2 TRGJP STK35 RNU6-343P ENSG00000228146 RNA5SP357 SNORD18A AC004825.2 AC001226.1 AL136987.1 ENSG00000253512 ENSG00000234354 PCNT ENSG00000203616 AC010857.1 FZD8 ZNF516-DT MIR454 CCDC198 LOC375196
AC022915.3 AC090044.1 WFDC5 EPM2AIP1 ZNF551 ENSG00000231978 AC026741.1 ENSG00000278205 LINC01299 ENSG00000226668 ENSG00000259084 AMZ1 ENSG00000239659 ENPEP TUG1 UBASH3B AC004775.1 LRCH1 TAF9B AC092120.1 CMTR2 AC133794.1 MIR770 SAT1-DT RN7SL308P
BPESC1 GIPC2 ITIH4-AS1 CARD11-AS1 AL359921.2 MIR548AL MIR1302-4 MC3R LOC124905065 AC012404.2 ENSG00000283472 ENSG00000205488 PES1P2 SORBS2-AS1 LOC107985579 ZC3H11D ENSG00000249245 LOC102723536 AC008743.1 IL1RAPL2 AC055811.3 CLDN7 AC116312.1 MTMR2 RNU6-908P
ENSG00000235347 H3Y1 SNX7 RNY4P23 AC010319.4 MIR2681 EIF4BP8 AC074050.3 AC018814.1 AC010406.1 ENSG00000282381 ENSG00000182621 TGFBR2 SNRNP27 ENSG00000229534 SPDYE16 MEGF6 SRGAP3 QTRT2 AL118505.1 FN3K SHCBP1 RN7SKP46 ENSG00000257360 SLC26A11
PPM1F ZNF174 AVPR1B ENSG00000204121 LINC03107 ENSG00000279300 MIR4739 PEX12 ADAMTS1 MIP MIR4773-1 COPS3 CTBP2P4 CELF5 IP6K3 CRIM1-DT RN7SKP38 NCS1 RPL27P9 RNU5B-4P ENSG00000225098 EEF1A1 CD33 LAMB4 LOC124909496
RNU7-188P ENSG00000232407 HCG4P8 ENSG00000230603 SPTLC1 ENSG00000233213 AC007193.1 SEC13 COLQ MIR9500 CFAP418-AS1 AC010327.5 ENSG00000265888 SLC2A10 ENSG00000259318 AC006116.9 AC092674.1 TMC5 USP27X-DT ENSG00000224204 ENSG00000279739 LOC100130548 FSCB C1QL2 HEPN1
MIR585 FBXO34-AS1 IFNL4P1 RPL10P8 EIF3I AL138690.1 TMEM52 GCSIR AC009108.2 ENSG00000251204 ETNK1-DT DNMBP-AS1 RNU2-50P ENSG00000241879 FXN ENSG00000279693 QSER1 SLC39A11 ENSG00000230216 ENSG00000215311 PLA2G2E ENSG00000280284 MT1M ENSG00000278487 GON7
ENSG00000274693 RNU6-272P ACOT2 AC026124.2 ZNF395 AC018558.1 RN7SL338P AL583803.1 GFPT1 AC011524.1 AL158163.2 MLECP1 PLPP1 AC025165.5 STAT6 GPRIN1 AKAP5 ENSG00000279583 SLC15A3 ENSG00000234663 IL4R ENSG00000235967 MIR448 RPS15AP1 SNORD35A
SMURF2 AL117339.4 ENSG00000256827 MRPL45 RNU7-4P ENSG00000232368 AC007529.1 JPH2 RNU7-151P RN7SKP34 SNORA52 AC105460.1 HERC3 AC104389.2 RPL5P6 USP1 ENSG00000248374 AC011396.3 IFI16 PRKAR1B-AS2 ENSG00000277977 AAGAB ENSG00000249423 BPTFP1 ENSG00000280987
RNU6-141P ENSG00000259591 AC009930.1 RAG1 PDE6H ENSG00000268620 SIK3 MIR616 LOC441239 LOC100420226 RPL34P13 ENSG00000252190 SLC30A6-DT ENSG00000248138 HIGD1B RPL19P1 RNF32-AS1 TPT1P3 ARL8A TRAM1L1 SOHLH2 AC090617.1 ENSG00000250962 COPG1 ENSG00000247324
MIR3973 ENSG00000250942 AC051619.4 ENSG00000263179 SUCLG2-DT FTLP19 ANKLE2 RNU6-553P ENSG00000242816 FGF12-AS1 ENSG00000226683 RN7SL519P IGHV7-34-1 NPAP1 NDUFA3P2 RBP2 ENSG00000229616 AL162727.1 DSPP RASAL3 ENSG00000261702 ENSG00000238065 ENSG00000254297 OR7E46P RNY3P16
ENSG00000283411 ITGAX SPTBN1 MIR6131 AC092327.2 TLR6 RPL7AP47 ENSG00000124224 ENSG00000279791 RMRP ENSG00000258685 RN7SL342P LOC100130861 EHHADH-AS1 CLK4 ENSG00000229492 RUFY1-AS1 TEKTIP1 YTHDF1P1 GAU1 ENSG00000254974 CD200 RNU6-980P RNU4-18P AC008808.2
CA15P1 NFATC2 AC107976.1 NMTRQ-TTG12-1 ENSG00000229360 ODAD3 AC020891.1 ENSG00000235689 GAPDHP57 LOC101926908 ENSG00000224260 RANBP17 MIR148B TRIM33 SMIM24 AVPR1A ENSG00000266929 NAA25 RNU4ATAC5P RAC1P7 ENSG00000251273 AC012417.1 SCNN1G EPDR1 NEK2
MIR8077 LINC03063 GCSH SBSN ENSG00000264245 EIF2AK4 ENSG00000213730 SNTG1 RNA5SP408 PAK3 TMEM14C LPXN AC096759.2 VENTXP2 PPAN-P2RY11 CLIC2 ENSG00000232832 AC069079.1 RN7SKP220 ARHGEF25 ENSG00000249055 MYL11 AL138963.1 WDR25 ENSG00000259664
ENSG00000227537 ENSG00000174680 RNU6-306P TMEM8B CD46 RDH8 AC008522.1 ENSG00000228519 IGHV4-59 ENSG00000257683 RNA5SP303 ENSG00000166693 ENSG00000273360 ZMIZ1-AS1 STPG1 AC010542.5 MYO3A WWOX-AS2 TMT1B PIGO SUPT20HL1 RPS3AP10 ENSG00000259106 AC087276.1 AC100843.1
